PD119736
Homo sapiens, Probes & Drugs

Targets (8):
- PDGFRA (platelet derived growth factor receptor alpha): biochemical pActivity 4.88
- FGFR2 (fibroblast growth factor receptor 2): biochemical pActivity 5.43
- SRC (SRC proto-oncogene, non-receptor tyrosine kinase): biochemical pActivity 4.71
- FGFR1 (fibroblast growth factor receptor 1): biochemical pActivity 5.26
- EGFR (epidermal growth factor receptor): biochemical pActivity 5.26
- FGFR4 (fibroblast growth factor receptor 4): biochemical pActivity 5.43
- PDGFRB (platelet derived growth factor receptor beta): biochemical pActivity 4.88
- FGFR3 (fibroblast growth factor receptor 3): biochemical pActivity 5.43
